Organism: Homo sapiens
Source: Enrichr library CCLE Proteomics 2020
Set type: proteins with high abundance in a cell line or tissue by mass spectrometry
Resource: https://portals.broadinstitute.org/ccle

Genes (538):
CLDN1, RRAS, RPL17, SPRY2, PLP1, NAPA, EHD3, YBX3, LRP10, IKBKB, PRKACG, USP33, IGFBP1, HPD, PODXL, ANK1, TDRD12, REEP4, CAVIN1, ZNF423, CENPH, CYBC1, ITGA2B, NETO2, BACE2,
GOLGA7, SNX24, NTMT1, PRNP, GPATCH2, DISC1, CCNB1, ALG6, FRS2, PTPRK, WASF3, MTCL1, GPS1, SERINC1, AAMP, TBC1D10B, TCEAL3, IL6ST, TUSC2, ARHGEF28, CCDC9B, CCT2, DEGS1, RECQL, STAM,
SPIRE1, CAPN2, TYW2, GINS1, LURAP1L, SEC61A1, PIWIL1, XPOT, MLF1, CDC123, TIMP2, DYRK1B, GCA, P3H2, AMMECR1, SYDE1, MORF4L2, TSEN34, THBS1, HERC4, TFPI, CD34, LTO1, TXLNA, EFCAB7,
UAP1, MYO1C, B4GALNT1, CDH2, SRP68, FAM241A, PSG1, KLC3, TSPYL5, NIPSNAP3B, AURKA, DTX3, LIMA1, UBE2E3, UBE2G2, MGP, DNASE1L1, CPA4, CCDC50, FUNDC1, CDCA4, ARMC9, CHMP2A, PRMT1, FANCB,
CD177, TMEM43, FBXO44, FBXL17, EID1, VAMP3, CDCA3, TTL, POC1A, TARS1, ARL1, SPOCK1, RFLNB, IGFBP7, POMT2, FCGR2B, CCN3, OCRL, SH2D5, KIF13A, RBP7, SEMA3C, TFAP2B, FGFR1, EID2,
MCOLN3, BACE1, BMPR1A, SPATS2L, TENT4A, MPP7, APP, TPRG1L, SCG2, EIF2A, SLC19A1, DCBLD2, AP1S3, HGS, EXOC3L4, VMA12, PSG8, SRGAP1, ZNF264, NEK1, PSG9, ITM2C, TULP3, SEC31A, TXNDC16,
PLAT, NHS, PLD6, LYAR, BMP4, CNIH4, PSG4, PAM, USP37, BCAR3, ZSCAN12, MXRA8, IRAK1, BRSK1, TTPAL, ALG10, JAM2, NR2F1, TMBIM1, CD44, PTPRM, UBE2C, TCEAL5, ZNF747, GNA11,
ARHGAP29, ITGA2, TGFBR3, C19orf12, USP14, GATA3, AMZ2, SERPINB7, KIF3A, KCTD15, FBXL2, RHOG, TXNDC15, ENDOV, DPH7, AFP, CD9, WDR54, ATP23, PANK1, SRGN, DST, ITGBL1, DERA, PSCA,
KSR1, PSMC2, ABI3BP, WASHC2A, INPPL1, PANK3, MFSD12, GRIP1, WDR70, TRIP13, GFRA1, FAM199X, NDC80, KIF20A, SNRPG, MDM2, CDK4, SLC22A23, ERLIN2, CDK1, SH3RF1, MICA, NPTX1, TK1, CDC42EP3,
ZBED8, CHMP2B, GPBP1, NLRP10, F3, ELAVL4, PLCXD3, GJC1, SEC61A2, HACD1, FAM111A, RABAC1, RPL32, CAV1, TRIM44, KPNA6, ITGB8, CCDC85B, TRAPPC14, DIAPH3, CD109, PCSK5, ZDHHC2, RELN, ANXA1,
TMEM185B, NFE2L3, GAS6, MID1, ETNK1, CDH4, SVEP1, NICOL1, ZNF430, CDR2L, PSMD6, RAF1, FRAS1, ARMCX1, CST3, DDHD2, PPCS, TAOK2, DPH5, GINS4, ZNF185, ADAM9, NID2, CHMP3, ZYG11B,
TACC1, SLC37A2, IFT80, FRMD6, HSPBP1, DNAJC5, RAB9B, PSAP, DKK1, CDC20, FAM91A1, CEP55, EBNA1BP2, SRPRB, KIFAP3, TRIM58, PLPP1, FMN2, PLD3, REEP3, CYB561, PSG5, MYPN, TMEM115, PDE1C,
YEATS4, TTC12, GPC1, KLHL13, GATA2, COPS3, NSD3, SLC38A12, KCTD10, SEC14L1, ARRDC3, ERBIN, ANKRD28, MB21D2, UBE2S, GNG12, PPP3CA, DMWD, PIMREG, CD274, PKN3, RALA, UGCG, NEXN, SPDL1,
ADGRA3, RASSF1, NOSIP, ZNF512B, ALDH16A1, WDR45B, CALB1, SLC25A10, CTDSP2, SELENOW, HECTD1, C1orf21, MARCHF6, GLI2, METTL6, LAYN, SUPT3H, IRF3, HGSNAT, ARL4A, VWA3B, MYO10, GRN, PLPPR3, CAV2,
CYB561A3, TEX2, NUS1, SPRYD3, FGF1, CAVIN3, TUB, SERINC3, RNF141, MIGA1, CEP76, CENPE, WDR6, DNAJB2, GPAT4, ACTBL2, DCTN2, SLC26A2, PPP2R3B, EHD1, DSTYK, CUL4B, NAT14, PROSER2, RNF170,
IKBKG, KLHDC10, DPP9, PSG6, PPP3CB, FOXC2, PRR11, APBA1, SH2D4A, FBXO17, PRICKLE3, EPS8, ANKRD30A, DPYD, MON2, MT-ND4, SOX9, ODF2L, MAML2, RIMOC1, AK5, FLCN, IFRD2, L1CAM, ADAMTS1,
ALG8, CRIM1, ZNF701, PIP4K2C, UEVLD, NUF2, FOXM1, SOX6, SCD5, GNB5, PCDHGB3, BTRC, CSE1L, THEMIS, RPL18, BTD, RAB12, MTCL2, HOOK3, TMEM59, POMK, PMM1, BZW1, C11orf68, PID1,
FIBP, RRN3, RASAL2, BCL9L, THBS3, KCTD5, ILRUN, TWSG1, CDH10, SFRP1, PSMD2, RAD18, POSTN, IP6K1, DPF3, GRAMD2B, MFN1, EHD2, MYCN, UTP20, FBXW2, MFAP3, ANPEP, MKRN2, EPN1,
MOSPD1, CD59, MICB, MGAT4B, TBCD, TNIP3, AP3M2, SEC13, NT5DC3, TMEM40, NAF1, TNPO1, MCOLN1, FBXO9, TSFM, FER1L5, PPM1H, COL6A5, RAB6C, RTL8C, TUFT1, ELOVL6, S100A2, ARHGAP18, HEMGN,
TMEM258, SYNGR2, TSPAN31, SNX10, ECD, LPIN3, EVA1A, RRAGD, TMEM267, PTPN23, EIF6, CHMP6, PCDHGB5, RBMS1, SLC16A2, BST2, CCNA2, PKIG, APOB, UBE4A, SGCB, HSPB2, MRFAP1, IPO8, SLC16A7,
THBS2, LPCAT3, DENND5B, NEK7, SCLT1, USP27X, INPP4B, ASPHD1, AKT3, BOD1, UBL5, AKTIP, FAM111B, RAB3IP, AMOTL2, FITM2, LAMB1, IGFBP6, STC2, MAP3K20, TSR3, DNAH2, MAPRE1, CDKN2A, NDRG4,
RDX, TCEAL1, TRO, BTBD9, PPP4R1, DNAJC21, CALCOCO1, STARD13, GPAM, ZNF319, ASB1, GYG1, COPB2

Gene list: CAL120 BREAST TenPx28
